# SNU81

Organism: Homo sapiens
Source: Harmonizome dataset CCLE Cell Line Gene Expression Profiles
Set type: cell line
Association: gene-cell line associations by differential expression of gene across cell lines
Measurement: gene expression by microarray

cell line derived from large_intestine (Cancer Cell Line Encyclopedia)

High expression (341):
HCG26 CDC42BPB MYH14 TMEM80 CBX4 TPT1 CSNK1A1 HNRNPK MALRD1 PSORS1C1 MLXIPL MISP LTBP4 GFPT1 PPARA LOC100506713 EDAR FBXW4 EPS8L3 DMGDH RBCK1 KLF3 TMEM54 PCK2 CEACAM5
CEP170B ALDOB UGT2B15 THRA CD300LD-AS1 CFAP70 UBP1 CNKSR1 CLCN3 MIA2 ZBTB7A OSBPL7 PRR22 CMPK1 IMPACT TBX3 PITPNM3 LARP1 FHIP1B SP1 KCNJ14 LGR6 MUC17 HDHD3 XIAP
ALPI FAM117B MKNK2 CHAC1 GUCA1B LGALS4 BRD2 TMBIM6 XPOT IYD PDE4C MXD1 LARP1B CCT6B PRAP1 SIAH1 NBR2 VAMP2 PYM1 TMEM125 KDM7A BTC ZNF213 FN3K CASP5
GRPEL2 CDC50B ZMYND15 SIRT1 ARHGDIG TTC38 IL20RA TRMT10A NGEF MISO1 SLC6A9 CLDN7 CCL24 UFM1 VPS4B C6orf136 YIPF4 SERPINB5 ZBTB7B MPST SPPL2B SLC44A4 SACK1F PKD1 LRAT
PTPN9 FUT2 CC2D1A EXD3 TUBAL3 LMBRD1 DCST2 MTHFD2 SLC12A2 RAPGEFL1 SLC67A1-AS ARHGEF10L TUG1 BAIAP2L2 NKIRAS2 PHF12 ZNF224 PRSS8 UBXN10 RNPEPL1 DEGS2 RPP38 ZNF385C PTPRH ZSCAN29
ABTB1 RNF123 PPP4R3B ZNF585B TSPAN8 AXIN1 NCOR1 CFAP92 CADPS CA13 FITM1 CBLC ABO NR1I2 TMEM87B FCSK IDH1 CD55 MAML1 DDIT3 NEU4 SLC30A5 GPR35 UBALD1 FUT3
SLC22A3 FOLH1 SETD5 THNSL2 PIP5K1B SI CAPN5 THOP1 USH1C TPRXL GPBP1L1 MUC12 FBRS COX6B2 TMEM87A ZNF564 OSBP IQCN FUT6 PDIA2 STRN4 ATP10B PRSS16 C9orf152 GSK3B
BICDL2 PRSS3 LCN2 ZNF776 GTPBP2 DSG3 PTK6 ZBED3 KIF5B EAPP C5orf22 TOB2 CPNE7 VEGFA MYH4 GPR108 ALOXE3 TST CLDN15 SAMD5 MARS1 KHNYN ZFP62 MID1IP1 SETD1B
TAF7L CDHR5 TM9SF3 TMED10 RRN3 LRRC19 ATP1B1 CDX2 COG3 MAP1S ZNF513 TRIP11 PRR15L PCSK7 PAFAH2 GK R3HDM4 C8G ACSL5 FRAS1 CATSPER2 CPEB3 RNF19B TNNT2 ASPSCR1
EFNB1 YWHAE MSH3 LLGL2 RIOK3 AHCYL2 NCLN CTDSP1 DNAAF4 ANKMY1 TCIM GOLGA1 HYAL1 PRXL2B SEPSECS AKAP1 NHSL1 NPIPB15 RGS9 ZNF596 DKK4 FLJ31356 LAD1 CA1 PPP2CA
GSKIP GARS1 HSD11B2 PELI1 PPP1R13B KDELR1 SLC35D3 ETS2 RPS23 DNASE2 CEBPG SIGIRR NLRC5 MYO7B PHGR1 WIPF2 H1-0 ERN2 GNPNAT1 ZNF786 EIF4G3 ZFP36L2 ASCL2 PLEKHA6 COX19
MYO5B TAF7 BORCS7 GOLGB1 SH3D19 CDH17 SAFB2 FOXP4 GLOD4 UBXN4 ZNF554 CDH1 FAM219B C1orf210 CDHR2 CFAP43 CYP2C18 DHRS4-AS1 ZMYND11 PGLS GPD1 DGKQ CLK1 TSGA10 INPP1
LOC90246 NWD2 IL22RA1 POU6F1 CLHC1 TRIB3 SH3BP2 FAM131B CDC37L1 NR1H3 CANX ZBTB8A MYRFL PLEKHG1 TMED6 BCKDHB TRIM25 SACK1E BRD1 ABHD10 CASZ1 CRK ZNF204P ODAM WASF2
GARIN1A SET RNF43 CYP2S1 MUC13 MOGAT3 RCOR1 ECI1 SEC63 MINK1 NFXL1 ESRP1 TTC5 SMIM11 ENOSF1 TPMT

Low expression (831):
TEX13B, ADIG, SERPINB12, IFNA10, LOC574538, ASCL3, LUZP4, FLJ39080, BTRC, ANO7, RXRG, OPN1SW, DNAJC13, GCG, ZNF264, ZP1, KRTAP4-6, MYO3B, ADGRB3, SERPINI2, MAPK10, LOC100507560, LRRC43, CRYGA, UNC5C,
BCAN, TGM4, ADAM18, GPR78, GPR55, SLC17A6, OR5V1, GRAMD2A, RD3, MAP1LC3C, LINC00052, TAL1, CGA, TMED8, FRRS1L, CYTH4, GRM3, EPCIP, KRABD4, TRBV10-2, HCN4, METTL21EP, OR3A1, CNTNAP5, TBCEL,
LOC100506351, TNNI1, OR2H1, ABCA4, LGI3, LOC171391, DSCR10, ERICH4, PLEK, APOBEC4, LOC283856, ZP4, BMP10, C8orf74, MROH9, GABRQ, ADORA2A-AS1, ASIC5, GPC3, GAB4, AQP8, NHLRC4, NLRP5, PIK3R6, FAM3B,
VN1R2, CD19, PECAM1, LOC100507351, TMEM235, POM121L12, ZDHHC8, LCT, REXO6P, CHRNB3, PLIN5, SH2D3C, CSRNP3, ATRN, ATP12A, ZSCAN4, SYT9, LINC00293, MRGPRG-AS1, FLJ37201, TUBG2, OR8B8, HIPK4, COL4A3, COL6A3,
KLHDC7A, CMTM5, AQP10, LOC100506858, ST8SIA2, DACT2, JAKMIP1, MEDAG, DAZL, BRWD1-AS1, PAX7, IL31RA, GAS2L2, CSDC2, MRAP2, LINC01465, MSH4, GABRA6, MYL4, CAPN13, SMC3, CYP17A1, SPMIP3, ZNF70, CPLANE2,
SLC35G3, SOHLH1, DNAAF1, OPRL1, SH2D4B, FMR1NB, RNASEH2C, MYO18B, MYOC, ADD2, ANAPC11, SLC5A4, OR1I1, PRLHR, SYT15, FRMD1, NRSN2, MTMR7, CD300LB, ADGRF3, TXNDC2, AURKC, PLK5, MCRIP1, CLC,
AFP, OR10J1, AZGP1P1, SPIN3, KRTAP1-5, TRPA1, SLC17A1, ITGB1BP2, DRC1, SIRPB1, NUDT1, CD40LG, OPN5, CBARP, TSSK3, TPTE, ZBTB8B, ADGRL4, TSPEAR, NALCN, PTPRD, AWAT1, CCDC24, LINC00308, CD207,
FBN3, HAND1, GLIPR1L1, NDUFAF3, CTSG, TAS2R41, NTNG1, RIT2, FLJ16779, OR1J2, MPV17L, MRAP, CSNK1G2-AS1, LOC100506844, OPALIN, CHRDL2, PTCHD4, TTLL11, GH1, EEF2K, RNASE3, ASB16, CLDN19, DPYSL4, LOC100505650,
STAB1, RASL11B, ACTRT2, GOLGA6L2, SPATA19, PHF20, SLC30A3, ELF5, SLC22A1, CXXC1P1, ST18, FXYD7, PROK1, HHATL, ZNF281, KRTAP4-9, CLDN17, LINC00427, R3HDML, GIP, DDT, FAM43B, GPR6, GALR3, GPSM3,
LOC283194, SLC8A3, PRF1, UTS2R, LOC100506406, COPS6, LYNX1, STKLD1, LOC100506405, KCNK15, IL10RA, KIF3C, LINC01551, MRGPRX2, KLK13, SPAG11B, GK2, SLC26A10P, PCDH12, PRR35, LORICRIN, CPB1, LOC100507391, GPN3, MPEG1,
ASB10, DUT, NYAP1, ACKR1, INSRR, OR51I1, LINC00299, TMEM207, TCL1B, FGF1, FAHD2A, ZNF781, FGF14, ALKAL2, LOC340074, RMDN2, OSGEPL1, HOPX, CHL1-AS2, PLA2G5, PSME4, MS4A7, CABP4, OR2B3, LRRC52,
SEZ6L, USH1G, TSBP1, NPAP1, EGOT, DEFB124, DCHS2, KCNH1, STMN1, AFF2, SLC4A1, EPHA6, DIPK2B, RAB9B, CCR4, PSG9, PXT1, TSGA10IP, SYN3, HCG4B, EVC, GNLY, BBS10, JPH3, KLK3,
CELA3A, LOC100507516, LOC221122, ZNF626, CDH18, ALOX5AP, ZNF143, RLN1, BAALC, ANKRD26P3, CHRNA9, KLHL3, EOMES, SYNPO2, CROT, CELA1, PEG3, MTCL2, RBFOX1, GKN1, GZMK, SEPTIN4, NMNAT2, GPR171, PKHD1L1,
KIR3DL1, SPEM1, P2RY10, ASXL1, ADCYAP1R1, LOC100506431, SLC22A9, C19orf47, NT5C3B, TYW2, NTRK3, CYP24A1, C10orf67, F9, CAMK1G, SLAMF9, KIAA0586, LOC401442, IGHMBP2, RGS4, COLEC10, ZNF345, CSN1S1, FAM181A, LOC100133461,
TBX21, CDC42BPG, AFM, POU2AF2, LDHAL6B, OR2S2, PIBF1, TNFSF12, GFRA1, LINC00029, CFAP45, DLGAP3, SNX4, SERPINB4, ZBTB20-AS1, ZCCHC12, TOP1, BPIFC, GRIP2, TBXT, AKAP6, KRABD3, LOC729173, CACNG4, LINC01561,
LOC100129935, TRIP13, LOC339568, KLHL25, NDST4, NLGN2, MYL6B, SYCP1, APOA5, SLC45A1, MAP3K10, PGBD4, RNF183, RPRM, PLEKHG7, TAS2R8, DGKI, SP4, EDNRA, IRX4, RAMP3, BORCS8, LOC339666, KCNJ8, SLC25A48,
RPL10, RFX6, LY6G6F, PTTG3P, EFCAB5, NUTM1, FSHB, AVPR1A, SLIRP-OT1, LOC100507384, IL37, GIPC2, PRPS1, ANKRD23, PCDHGA10, CYP1A2, MNAT1, ZDHHC22, PHTF2, AGAP2, KCNIP1, BPIFA1, INHA, CD2, ADAMTS12,
PRCD, LOC100506374, NTSR2, SRRM3, ROMO1, NECAB2, ZDHHC16, WFDC8, DKKL1, TTC14, LYPD6, CALML5, HAUS7, VNN3P, NLGN4X, FAM135B, PSMB4, TBXAS1, SLC6A17, ADARB2-AS1, CLCNKB, LOC100506457, CCKBR, COL19A1, SLA,
COX4I2, FCRL2, C20orf203, PKD1L1-AS1, ALDH1A2, NKX3-1, NHLH1, ST3GAL3, HTR4, POLA2, MAGI1-IT1, LRRC25, LOC151121, GPHA2, LOC440434, CNPY4, OR51M1, S1PR5, TMSB4Y, FAM133A, ATP6V0A4, IL7R, OR1Q1, XRCC2, PLXNC1,
GALNT17, LOC100507194, C2CD3, EGFL6, LOC151760, ZNF717, NHEG1, LOC729164, LINC00339, GAMT, SLC35F1, HRH3, GREB1L, FITM2, ABCC12, APLNR, ZIM2, MAP6, CBLN4, VKORC1, ATXN8OS, PGLYRP3, ANKRD60, FOXN1, CD93,
PNLDC1, LINC00588, MAMDC2, STARD3NL, CHST1, IGLV7-43, MOGAT2, MATN3, CLCA3P, KBTBD12, INSYN1, PPAN, SGCD, ZNF655, LOC286114, NDNF, BOLA3-DT, ZNF570, COL27A1, KIF19, CPSF3, NCR1, GJA10, GIMAP1, S100A12,
ACSM5, CTNNAL1, LOC151174, EZHIP, OR1F2P, EFNB3, OMD, IL17A, ACER1, TIMM8A, DRC5, ADAMTS2, CDYL2, LMO3, ALPK2, PLPPR3, CCDC181, SLCO6A1, LOC100129617, CYP4B1, CIB4, HILPDA, CCDC184, PKLR, CASC15,
TAAR8, SNORA71B, CLDN16, APOC3, PDE3A, C19orf12, RELN, PDE4A, PLA2G2D, SOX6, LOC100507480, PNKP, PLPP7, CUL7, DEPP1, C22orf42, B4GALNT1, SHISAL1, SASH3, PIK3R4, STOML3, ZNF572, IFNL2, ITPRIPL1, SCGN,
NUP155, KHDRBS2, IL10, LOC100505776, ZC3H13, ARR3, TAS2R3, ATAD5, DTNA, MAST1, SCUBE3, DNMT3A, IFNA16, C22orf23, HABP2, CLEC4D, CCN4, ATRNL1, CCL21, KIF20A, GSDMC, PIK3CD-AS1, SLC17A2, HYAL4, KCNE2,
GLA, LINC00304, CYP1B1-AS1, STMN4, SSTR2, CNTN5, KLHL7, APOB, H2BC13, ABHD12B, LOC727944, CLEC4C, MUC5AC, ZNF287, C8B, PRSS30P, CLXN, CCDC54, ENHO, SOAT1, SEC14L1, SLC6A5, ZNF85, SRGAP2, NPRL3,
LRRC27, MGC45800, LOC100506827, TCEAL7, ADAMTS15, TDRD10, RAD51C, C10orf62, NGB, CACNG1, PRSS54, CAPN6, LOC388882, RPA3, IFNA8, H1-8, CPA2, OPN4, TMEM65, FMOD, LINC00589, BRINP2, OR2B2, ZDHHC4, JMJD4,
PGC, RELL2, TCP11L1, HVCN1, UGT3A1, LINC01555, ATP8B2, CES4A, HPSE2, GRIN2A, CPLX2, FAM216A, SNX32, CEP41, PFKFB4, ROS1, ABCD2, EME1, LOC100506107, TREML4, DNTT, GPR12, GPR143, CMTM3, SERPINA9,
CHRNA3, LOC400655, CLEC4F, ATOX1, LINC00528, NEU3, MAL, CUBN, ST13, PPFIA4, CCT8L2, NME1, CDH16, GLB1L3, AGRP, IL1B, MMP19, RIC3, SLC6A19, CDH26, SAA3P, SLC16A11, CIMAP1A, DDI1, NOCT,
TCEAL8, SPEM2, MSH6, SLC28A2, LCN10, LINC00051, SLC5A7, IGDCC3, FAM219A, MRPL53, SNAI1, HRH4, CCDC60, NGFR, OTX2-AS1, KIF17, TMEM174, ITK, CLEC2L, MPP2, CHRNA6, SPEN-AS1, PTPRT, FGF4, S1PR1,
CENPI, CSMD3, MAGEC1, NLRP1, OR10C1, PTH2, LINC00309, CIMAP2, FAXDC2, ACTL7A, LOC100506403, SLIT3, NIPAL4, SYT6, PLAC4, NPHP3-AS1, UPK1B, LOC100128164, PRNT, WNT2, WDFY4, SLC2A5, MAP3K20-AS1, CCL1, TSPAN2,
ECEL1, KRTAP8-1, PRG3, IRAG1-AS1, FLJ25758, TRO, ITGA10, SLC27A6, SMOC1, IL1RAPL2, C16orf82, PTCH2, CPAP, OR7C1, PCGEM1, S1PR3, LOC100132735, FERD3L, NUDCD1, OR2J3, MOGAT1, CKM, SMCP, IGHM, LHX3,
HMG20A, ESPNL, THBS4, CD244, SCGB2B2, LOC283731, PTPN1, ENPP2, C4BPA, TDRG1, MYPN, TSPAN11, HTR3C, CADM3, ZP2, ADAM5, KRT84, CCDC38, UPK2, FREM1, ADAD1, TRHR, GRM1, SLC46A1, ZFP69B,
NLRP9, TEDC2, MDGA1, KRTAP13-1, LOC100506870, MPV17, FGD5, SDHAF2, OR5L2, SLC34A3, LOC100505715, RHBDL3, RBM12B-AS1, TPSAB1, GNG8, KLRC4, TMEM221, BMP5, CHRNA2, IDO2, HMGCLL1, PCDHGC4, F11, DIO2, FAM187B,
RNF133, VSTM1, KRT38, GPR15, ZACN, C14orf180
